GO term: L-tyrosine transmembrane transporter activity
Species: Saccharomyces cerevisiae S288C
Database: Gene Ontology annotations
Description: Enables the transfer of L-tyrosine from one side of a membrane to the other. L-tyrosine is 2-amino-3-(4-hydroxyphenyl)propanoic acid.
Identifier: GO:0005302
Synonyms: L-tyrosine permease activity
Parent terms: is a aromatic amino acid transmembrane transporter activity; is a L-amino acid transmembrane transporter activity
Aspect: molecular function
Evidence codes: IBA biological aspect of ancestor; IGI genetic interaction; IMP mutant phenotype

Genes annotated directly (6):
- AVT4 (Avt4p): enables, IGI with AVT3 PMID:11274162; IMP PMID:11274162; IBA
- AVT3 (Avt3p): enables, IGI with AVT4 PMID:11274162; IMP PMID:11274162; IBA
- AVT7 (Avt7p): enables, IBA
- AVT6 (aspartate/glutamate transporter): enables, IBA
- AVT5 (amino acid transporter): enables, IBA
- AVT1 (Avt1p): enables, IMP PMID:11274162
